# neurodevelopmental disorder with midbrain and hindbrain malformations

Organism: Danio rerio
Source: Alliance of Genome Resources disease annotations
Evidence codes: IEA electronic annotation

A syndromic intellectual disability characterized by mild microcephaly, midbrain-hindbrain malformations, decreased reflexes, impaired fine motor movements, and variable dysmorphic features that has material basis in homozygous mutation in the ARHGEF2 gene on chromosome 1q22.

Associated genes (2):
- arhgef2b (Rho/Rac guanine nucleotide exchange factor 2b): implicated via orthology, IEA based on ARHGEF2 (Hsa), Arhgef2 (Mmu)
- arhgef2a (Rho/Rac guanine nucleotide exchange factor 2a): implicated via orthology, IEA based on ARHGEF2 (Hsa), Arhgef2 (Mmu)

Identifier: DOID:0080312
Synonyms: ARHGEF2-RELATED CONDITION; NEDMHM
Parent terms: is a autosomal recessive disease; is a syndromic intellectual disability; is a Nervous System Malformations
